mmu-miR-195a-5p
Mus musculus, DIANA-TarBase v9

Targets supported by HITS-CLIP (1591):
Ist1, H1f1, Pfkp, Mycbp2, Nrros, Pygm, Lrtm1, Gsk3b, Setd1b, Myom1, H2-Eb1, Ap1ar, Prdm4, Ube3c, Mup17, Cdk5r1, Cbr2, Met, Smap2, Csnk1g3, Atad1, Pgap4, Hectd1, Mavs, C8a,
Cul2, Rapgef4, Fastkd3, Sbno1, Tmem41a, Zfp512b, Cnep1r1, Plpp3, Mybpc3, Ccdc6, Sema4a, Spr, Epas1, Cxxc5, Slf1, Dus2, Slc71a2, Sesn1, Thy1, Scarb2, Slmap, Kit, Usp2, Nubpl, Acad11,
Zscan29, Dmac2l, Cyp2e1, Myocd, Sema6d, Ubp1, Cyp4a14, Dmgdh, Rcbtb1, Slc39a3, Wwc1, Adnp, Per1, Prkaa2, Rbm7, Camsap2, Kash5, Otud6b, Pank1, Nsg2, Med21, Ankrd33b, Klhl9, Dnmbp, Tat,
Oplah, Agfg1, Ctnnd1, Cnot11, Negr1, Rgs19, Zfand6, Pcdhga4, Snx14, Hif1an, Aldob, Ccnj, Dctn5, Afdn, Xdh, Tap1, 0610030E20Rik, Psme4, Rab29, Dll1, Pip4p2, Acvr2a, Avpr1a, Stmn2, Fyttd1,
Trim56, Cadm1, Socs4, Mdn1, Pcdh1, Unc93b1, Usp13, Mpdu1, Mtr, Yod1, Cyp26a1, Adrb2, Cacul1, Acbd4, Spryd3, Elp1, Slc12a2, Kbtbd7, Cdo1, Anks3, Smpd2, Diablo, Rab5a, Shld1, Slc25a10,
Rps6kb1, Mroh1, Dpyd, D430041D05Rik, Plg, Bag4, Ndc1, Slc4a4, Pemt, Vps54, Rnf216, Tada1, Dennd11, Cish, Slc35f6, Sphk2, Ap4e1, Rbm24, Kpna1, Mtpap, Sphkap, Slc39a9, Itih4, Cpne3, Atp11a,
P4ha2, Cldn1, Obscn, Hs3st3b1, Med14, Coq8a, Appbp2, Sbk1, Usp53, Alg9, Ttc27, Htt, Sel1l3, Akna, Irgq, Eif2s3y, Ahsg, Garem1, Tarbp1, Stx17, Plxnc1, Gstm4, Klf9, Slc6a11, Gprc5c,
Abca5, Trio, Lnpep, Chd9, Slc3a1, Gabrb3, Dbt, Copg2, Zmym2, Clmn, Mup22, Mtor, Itih1, Hpn, Fuca1, Zfp46, Dnaaf5, Mcc, Slc10a7, Fastkd1, Mup14, Acvr2b, Ctnnal1, Utrn, Scx,
Cluh, Taok1, Fyco1, Xndc1, Paxip1, Pura, Hypk, Mup12, Pdilt, Fam76b, Atf6, Ptprd, Ptges2, Brwd3, Larp4, Slc25a13, Egln3, Extl3, Pals1, Abcb10, Slc22a1, Cdk8, Prkcd, Ankib1, Tyw2,
Usf3, Fhip2a, Ubfd1, Ell2, Slc25a16, Ube3a, Smg1, Cyp2a12, Habp2, Ssh2, Tgds, Aldh1b1, Rnf13, C6, Spata2l, Cfp, Cp, Agxt, Dhx32, Mbd6, Syvn1, Ccbe1, Lrrc57, Atp6v0a1, Dram2,
Vps51, Celf2, Map3k2, Nab1, Phc3, Cpeb2, Slc7a1, Wdr47, Sec14l2, Naa80, Spint2, Inpp5a, Spock2, Nif3l1, Dpy19l1, Lama5, Ankrd44, Stk4, Fbxo30, Laptm5, Cacna2d1, Slc7a2, Akt3, Nr1d2, Hic2,
Zw10, Ninj1, Plk3, Armcx1, Nr0b2, Ube2j1, Ubald1, Nell2, Rlim, Morc2a, Fnip1, Prg4, Ivd, Mmut, Sqor, Aspdh, Thada, Naa15, H2-Q10, Fancm, Jagn1, B4galt5, Slc20a2, Etnk1, Proc,
Gpr85, Ptprb, Myh14, Tmem64, Rnf38, Cdh8, Lcorl, Ppp1r9a, Apoe, Skic3, Pnpla6, Dnaaf9, Dmxl2, Eva1a, Cldn12, Mup10, Wdr26, Zfp809, Parl, Decr2, Phf20, Tmem87b, Ppm1h, Spen, Gigyf2,
Ttn, Cfap20, Ak4, Dennd10, Rimoc1, Psd3, Agtr1a, Flad1, Srr, Ttc7, Narf, Xpo6, Nyap2, Rab5if, Gab2, Tpst2, Atp6v1h, Nfia, Hjv, Tmtc2, Grhpr, Vps4b, Mug2, Selenoi, Brd7,
Casp12, Tuba8, Mmd, Ippk, Slc39a14, Cntnap1, Aak1, Rarres2, Stat5b, Ugt2b36, Zdhhc9, Cgnl1, Celf1, Mindy1, Lrp10, Me3, Srcap, Tbpl1, Rars2, Mef2d, Flt1, Prkab2, Zscan22, Hipk2, Atp7a,
Proser1, Camsap1, Las1l, Phyhd1, Bzw2, Rapgef2, Slc25a15, Apbb2, Rnf169, Esrra, Mief2, Zfp40, Cdc40, Fam219a, Gch1, Slc22a23, Lmbrd2, Depdc5, Pan3, Pdss2, Rybp, Aldh1a1, Bltp1, Klb, Tmem33,
Tmtc1, Crebl2, Prpf4, Sdhaf2, Epm2aip1, Myorg, Mark1, Mideas, Vps13b, Ttc39b, Ercc2, Rbbp5, Lcp2, Pde3b, Lfng, Cav2, Prlr, Adk, Baat, Tmem201, Hus1, Slc19a2, Coq3, Ubl3, Vwa8,
Mccc1, Aldh7a1, Sel1l, Ccl6, Pde3a, Igf1r, Tmem161a, Slc15a3, Sptbn2, Ido2, Ireb2, Tefm, Taok2, Smlr1, Hal, Akap10, Adam1a, Nuak2, Cep170b, Macf1, C4b, Fgb, Jade2, Zbtb37, Tm2d2,
Eml2, Retsat, Herc2, Tep1, Rtf1, Ptprc, Nt5dc3, Sfxn1, Ankrd28, Tbc1d5, Il6ra, Cdan1, Bbs2, Suco, Cpn1, Cd53, Ddi2, Vps35l, Rnf144b, Pmepa1, Srp19, Paqr7, Slc22a15, Rlf, Slco2b1,
Srgn, Dgat2, Abhd15, Ubn2, Tcp11l2, Ubr4, Eif2ak4, Atp5pb, Khk, Afg3l1, Tuba4a, Hint2, Clasp2, Aste1, Farsb, Acadm, Samtor, Lrch3, Rmdn1, Ppp1r16b, Paqr9, Pdp1, Wfs1, Thoc7, Exd2,
Tmem131, Hgf, Sorbs2, Man2c1, Atp2b1, Dna2, Cep85l, Iigp1c, Ackr5, Gabrg3, Sgk1, Cep85, Slc35g1, Usp38, Coasy, Shisa4, Lats2, Mink1, Calb1, Hmgcs2, Mical2, Tcn2, Wdr37, Mmrn2, Pclo,
Ifngr2, Prep, Bhmt2, Parp16, En2, Klhl24, Unc45a, Phactr1, Knop1, Dip2a, Mup7, Ryr2, Ipp, Trim2, Slc6a1, Cox11, Gatm, Maf, Bcl2l13, Slfn5, Cd72, Usp39, Mib1, Cert1, Acp2,
Dffa, Arhgap5, Myt1l, Atp2c1, Gimap9, Apmap, Txlnb, Zfp148, Pakap, Cth, Gigyf1, Hmbox1, Rab11fip1, A1cf, Pdcd4, Txndc15, Vapb, Cdip1, Ap5b1, Tgoln1, Babam2, Washc1, Xylb, Kank1, Sft2d2,
Cep350, Camk2a, Magt1, Pan2, Nsun3, Ahdc1, Pisd, Sema5a, Smurf1, Lyn, Cox18, Pten, Pgs1, Ulk1, Smg7, Ube4a, Ago2, Tmem245, Mtss1, Bcl9, Sephs2, Sgms1, Exoc6, Bphl, Hlx,
Birc6, Pde4dip, Nop9, Lsamp, Trp53inp2, Armc1, Dnaja4, Tmem248, Ank2, Sacs, Fuca2, Fryl, Tomm70a, Thoc5, Kdr, Abraxas2, Esrp2, Tmem127, Ptpn3, Pelp1, Homer1, Hectd4, Zfp518b, Snap91, Gpm6b,
Pzp2, Zfp641, Gm21969, Rab4b, Cdk17, Trappc2b, Tm4sf1, D5Ertd579e, Nemf, Sall1, Hook1, Palmd, Ptprz1, Dusp16, Dcun1d3, Pex6, B3galnt2, Prrc2c, Map1b, St3gal3, Cog6, Zhx1, Ncor2, Gm20425, Aadac,
Adck1, Fbxo21, Rcor1, Trib1, Tmem128, Gprasp1, Klhl20, Kmt2e, Afg1l, Mup21, Hnf4a, Ptcd3, Sgk2, Slc25a42, Slc22a5, Clcn5, Myom2, Snap25, Anks4b, Pop1, Wdr11, Ctss, Timm44, R3hcc1, Pcdh9,
Blcap, Cd320, Rpusd2, Marchf8, Rasa2, Vps36, Cyfip2, Acsl4, Maob, Tgfbr1, Rnf141, Ngly1, Rgs5, Tmed7, Zc3h4, Il1r1, Cttnbp2, Nek4, Capn7, Synrg, Trabd, Zhx3, Armh3, Sh3rf1, Npr2,
Pxk, Med1, Slc35b1, Usp12, Tram1l1, Gpld1, Mios, Hc, Sh3gl2, Fbxl20, Bach2, Anks1, Asb13, Lcat, Mup11, Rhobtb1, Apob, Setdb1, Sox6, Zcchc2, Cops7b, Msh5, Mgat4a, Insig2, Atp1a2,
Cog2, Enc1, Faim2, Prkar2a, Igfbp1, Dgkd, Phtf1, E2f3, Cyp4f15, Spty2d1, Yrdc, Mup8, Sec16a, Abat, Rnaseh2b, Ormdl2, Creb3l3, C9orf72, Nup42, Psen2, Ascc3, Pik3r1, Dcbld2, Nkiras2, Phf12,
Ephx2, Nr2c1, Abhd17b, Hipk3, Lzts3, Arhgap24, Srgap3, Mup1, Clock, Usp42, Clcn3, Vkorc1, Spred1, Slc25a23, Mypn, Mrps35, Zfhx3, Zpbp, Rundc1, Pglyrp2, Efna1, Ror1, Fli1, Glul, Rsbn1,
Wasl, Tnpo1, Jam2, Ankhd1, Nucks1, Slc30a1, Cacna1d, Golga3, Tgfbrap1, Tns1, Dennd5b, Cyp1a2, Mepce, Ttc39c, Ccdc126, Aco1, Luzp1, Fbxo10, Sacm1l, Gli2, H2-Aa, Lsm11, Ncs1, Dpy19l4, Dnajb14,
Cibar1, Tlcd4, Stard7, Agmo, Ints1, Ptbp2, Fam25a, Spata20, Strip2, Coq10b, Sirpa, Acaca, Resf1, Bace1, Nos3, Angptl4, Pmpcb, Vps13a, Sdccag8, Gpn2, Zfp142, Map3k5, Heatr5a, Unc80, Amacr,
Rock1, Agps, Cdc42ep5, Slc16a6, Prepl, Gga3, Gclm, Zfp952, Lss, Apln, C1rl, Enho, Usp28, Plpp5, Alyref2, Ndfip1, Atg16l1, Scn2a, Igfbp2, Fam20b, Coq6, Tm4sf4, Gabbr1, Herc4, Kctd15,
Pcdhac2, Plagl2, Dhrs4, Crebrf, Slc41a2, Shroom1, Reck, Smad9, Jak2, Timm10b, Abhd14b, Hk2, Ugt2b35, Smim22, Zfp346, Trhde, Mup6, Vcpip1, Hspb8, Abtb2, Bod1l, Slc1a2, Afap1l1, Bicd1, Arid5b,
Smim8, Mdfic, D2hgdh, Ahcyl2, Cyp4a10, Rragd, Usp45, Sesn2, Tmem18, Ttc17, Fbxw7, Dcp2, Wee1, Iqsec1, Slc13a3, Gpm6a, Lsm14b, Sema4g, Cnppd1, Ptgs2, Hacd3, Traf3, Lysmd3, Ylpm1, Mettl1,
Phaf1, Serpinf2, Tcaim, Sgcd, Btg2, Ube2a, Nicol1, Isoc2a, Mup5, Rpl3l, Ufm1, Mfn2, Atrx, Syt3, Igf1, Zfp292, Lpin1, Sptlc2, Trp53bp2, Reln, Dcaf1, Akap11, Kmt2b, Itga1, Sox5,
Heg1, Abca1, Dbp, Fmo2, 1600012H06Rik, Ubac1, Notch3, Diaph1, Sox9, Pip4p1, Svil, Pcmtd2, Rnf20, Dcaf12, Sesn3, Kcnj10, Hspa4l, Asb15, Decr1, Synpr, Cpeb3, Ctdspl2, Ints8, Fhip2b, Itih3,
Mreg, Cntn1, Ung, Naprt, Hapstr1, Map1a, Obi1, Slc39a13, Hsd3b7, Sh3rf2, Gpam, Anapc7, Alb, Fig4, Ackr1, Hspb7, Hacl1, Apoh, Gmcl1, Tent4a, Itsn2, Slc25a47, Pxmp2, Dock4, Mertk,
Rspry1, Dok4, Zfp622, Ash1l, C1ql3, Chd7, Astn2, Rnf220, Ugt1a7c, Adh1, Fabp7, Gk, R3hdm1, Zbtb34, Pdhb, Noct, Pnisr, Setd2, Gm20605, Bcl3, Hibadh, Dnajc11, Cdc14b, Gmps, Tob1,
Ythdf2, Flvcr2, Shank3, Tmf1, Inpp5e, P2ry1, Mlxipl, Nrap, Mef2a, Dnajc5, Pitpnc1, Map3k20, Fsd1, F2, Tmem94, Apof, Fbh1, Thoc1, Smad7, Sc5d, Bcl11b, Rgn, Fbxo3, Cd55, Hbb-bt,
Cacnb2, Zbtb20, Slc35e2, Mgat4b, Sez6, Smarca2, Lmtk2, Tet3, Ube2d3, Nek7, Lpp, Rnf123, Sugct, Xpo7, Tnrc6c, Ptprr, Aldh6a1, H6pd, Naa40, Frmd4b, Eea1, Ddx3y, Qki, Slc6a13, Tmprss6,
Pou2f1, Edem1, Aox3, Kbtbd2, Selenoo, Zbtb47, Bri3bp, Mphosph6, Letm1, Abca3, Tbc1d2b, Rev3l, Srcin1, Rcan2, Slc43a2, Ttc38, Mafb, Mtmr4, Pyurf, Zbtb5, Mob1b, Nelfa, Rcsd1, Lclat1, Kif21b,
Wwp1, Add3, Bkgd, Csf1r, 6820408C15Rik, Slc26a1, Hsdl2, Rab3gap2, Hmbs, Lrrc10, Lpin2, Avl9, C1qtnf1, Nup98, Gldc, Asgr1, Flt4, Strn3, Sgpp1, Fbrsl1, Ppp4r3a, Lamc2, Rasgrp1, Cbx4, Akap9,
Slk, Wapl, Ripk4, Mafg, Aagab, Myo1e, Appl2, Dym, Trip11, Bckdk, Tie1, Cldn2, Marchf6, Gck, Tusc2, Ttc8, Atf7, Gins1, Gm49027, Dicer1, Sardh, Dot1l, Slc2a2, Pim3, Gm45713,
Thtpa, Ttc23, Frrs1, Ahctf1, Speg, Phf6, Gse1, Zbtb38, Cept1, Pla2g6, Fam117b, Plppr4, Pecr, As3mt, Iqgap2, Nxpe4, Ppme1, Islr2, Parm1, Slc16a2, Ecpas, Mob3b, Anapc13, Msl1, Aqp8,
Tet2, Cyp4f13, Vcf1, Ppm1f, Arid1a, Tle4, Bhlhe40, Pccb, Urah, Myo10, Tmem183a, Smarcd2, Pskh1, Amer1, Dmxl1, Zfyve9, H13, Clec4g, Ica1, Pak2, Zfhx4, Iars2, Orc3, Sptlc1, Lrfn5,
Ppp4r3b, Rnpep, Madd, Ccnc, Arhgap11a, Etfdh, Wif1, Ppp2r2a, Helz2, Dcaf17, Apeh, Dolpp1, Unc5c, Klhl28, Ugt2b5, C1qc, Sypl1, Zfp281, Plekhd1, Irf5, Dcxr, Map7, Rap2c, Ralgps1, Bambi,
Top2b, Phf8, Mars1, Wipf2, Syngr3, Tbc1d10b, Gm45799, Vtn, Mapk8ip3, Hrct1, Lrba, Pdp2, Ttpa, Adcy1, Irag1, Gon4l, Vps37c, Tcf7l2, Atf2, Brap, Serinc5, Septin11, Vldlr, Slc8a1, Myo18b,
Olfm1, Zbtb9, Erc2, Arhgef12, Crhr2, Tmem170b, Tbx20, Tspan11, Dcun1d5, Nr2f6, Hdhd5, Slc35a3, Hexim1, Rreb1, Hfe, Elmod1, Clasp1, Nectin1, Mmp15, Slc27a5, Cyp26b1, Mrtfb, Ehd3, Acsl1, Ubl4a,
Klf7, Dcun1d4, Adgre5, Gramd2b, Armcx4, Bcl2l2, Sidt2, Cd302, Eng, Col17a1, Adss1, Ccnd2, Tmem205, Sema6b, Smim3, Atosa, Mllt10, Utp6, Usp34, Mms22l, Proz, Creld1, Peg3, Jrkl, Golph3l,
Trim6, Trdn, Klc2, Krt18, Des, Nol6, Fam131a, Ufl1, Id4, Phf3, Vti1b, Ca8, Pcdh7, Itpr1, Arel1, Adcyap1r1, Mup4, Taf1, Bet1, Cog7, Msl2, Nav1, Dst, Nup50, Lancl2,
Tcaf1, Fdxacb1, Atp1b1, Sos1, Crem, Smim12, Exosc9, Mfap3, Gprin3, Stxbp2, Cideb, Vopp1, Setd1a, Nrip1, Slc39a11, Mrs2, Fads6, Cacna1c, Pgm2, Stox2, Ugt3a1, Usp24, Vac14, Mob4, Cd93,
Ube2g1, Arb2a, Ccdc28a, Arid5a, Mup20, Amy1, Slc15a4, Ccdc141, Tirap, Utp20, Prkce, Abcc5, Pex16, C3, Kyat1, Bcl2, Upp2, Bcap29, Myo18a, Abcb7, Ccdc88a, Hbegf, Clec4a1, Atl2, Cd59a,
Alg14, Spock1, Tubb4a, Ier5, Ptbp3, Rhbdf2, Pkd1, Filip1, Erap1, Vps9d1, Hpx, Sptb, Kif5c, Abhd2, Znrf1, Pvr, Tnnt2, Hmg20a, Daam1, Ntn4, Abhd11, Rgma, Dll4, Fnbp1l, Furin,
Rbp4, Dcaf10, Nova1, Egfr, Gne, Pknox2, Ska2, Mia3, Glyctk, Senp5, Lrch4, Fh1, Tubgcp2, Twf2, Crls1, Trp53inp1, Kctd12, Lrrc32, Slco2a1, Sdhaf3, Cps1, Dnajc3, Mief1, Axin2, Dsg2,
Stim2, Kalrn, Gckr, Ddt, Apon, Marf1, Xiap, Gadd45g, Tmc7, Gtf2b, Cped1, Arhgap23, Dusp8, Gan, Cecr2, Herc1, Pcnx1, Arap2, Irf4, Actr10, Mms19, Fdxr, Chmp7, Tmem70, Pah,
Rab30, Iffo2, Nucb2, Ddx39a, Syne2, Stra6l, Ggt6, Stradb, Serping1, Cant1, Pi4ka, Ankrd13b, Def8, Stx6, Acbd5, Tars3, Pgm1, Abhd10, Gjb1, Snx27, Ccdc186, Wdfy4, Atp6v0e, Pafah1b2, Focad,
Tmem167, Mup18, Rusc2, Champ1, Clybl, Cbfa2t3, Ankrd46, Nhsl2, Aldh3a2, Cul5, Tpcn1, Dpy19l3, Rassf3, Suclg1, Slc38a3, Tnrc6a, Mpp7, Limch1, 2310022A10Rik, Gcn1, Nop58, Ccnjl, Exoc4, Msantd3, Stau2,
Crebbp, Coq10a, Pogz, Lrig2, Bcas3, Mgam, Trak2, Cog1, Rnf34, Slc35h1, Adsl, Pnpla8, Yes1, Septin7, Mrps18b, Rab22a, Lmbr1, Stam, Sod2, Ctsc, Adcy7, Bahd1, Cpeb4, Kctd9, Mier2,
Arhgdib, Foxj3, Myo1d, Dpagt1, Oxsr1, Lyrm7, Zbtb11, Acp5, Gcdh, Gatad2b, Ap5z1, Fbxo8, Cog5, Kbtbd3, Faap24, Dmtn, Tnrc6b, Myadml2, Hrg, Habp4, Cds2, Zfp827, Ccny, Lats1, Robo1,
Fnip2, Kcnk9, Cdk13, Kif1b, Clpx, Agxt2, Ints10, Slc72a1, Fam135a, Stk39, Ipo4, Zdhhc20, Usp9x, Mrpl57, Kcnd2, Sap30, Acvr1, Taf3, Bhlhe41, Ank3, Scyl2, Slc5a5, Hecw2, Wdr89, Sdhaf4,
Srpk1, Ankle2, Minpp1, Rcl1, Eif2b1, Man1a, Rgp1, Asxl1, Otud7b, Coa5, Dach1, Sppl2a, Alas1, Dqx1, Zbtb39, Fpgs, Arhgap20, Aldh4a1, Als2cl, Otud1, Itgb8, Mical3, Ehhadh, Cnot4, Aqp11,
Ythdf3, Tmem178b, Tbc1d22a, Atg9a, Ndfip2, Zfp871, Tnfsf12, Nktr, Cpd, Epg5, Dmpk, Ets1, Acacb, Lcor, Mindy2, Col14a1

Targets supported by HITS-CLIP, qCLASH, sRNA-Seq (2):
Cic, Slc3a2

Targets supported by HITS-CLIP, sRNA-Seq (703):
Ipo5, Lgals1, App, Col4a1, Cd81, Spag9, Atp5f1b, Lgmn, Ddx24, Usb1, Rnf114, Uqcrc1, Pdha1, Nisch, Cpe, Cs, Rplp0, Msh6, Actn1, Tmed1, Dcaf8, Pip5k1c, Fmr1, Rab1a, Hdlbp,
Pdzd11, Tmem176b, Elovl5, Nudt4, Arf4, Nnt, Csnk1d, Ppp4r1, Col1a2, Nfyc, Mthfd2, Atp2a2, G3bp1, Phf23, Slc38a4, Dhx9, Egr1, Tns2, Pi4kb, Rbms1, Wipi2, Ctdsp2, Stat2, Xpot, Rab2a,
Ciao2a, Col6a3, Map4, Otub1, Agap3, Ttc3, Sf1, Igf2r, Psmd2, Gyg1, Fads1, Etfa, Mcrip1, Serinc3, Snx17, Hsbp1, Lims1, Ogdh, Tdrd7, Rpn1, Lsm14a, Cars1, Col5a1, Prdx6, Adipor2,
Mdh2, Abce1, Lman1, Pld3, Idh3b, Ppp6r3, Srebf2, Ppp1cb, Nbr1, Slc44a1, Gars1, Trip12, Col6a1, Fundc2, Copa, Glg1, Rras, Hcfc1, Pdxdc1, Arhgap10, Mtch1, Tm9sf3, Tnfaip1, Tubb5, Lrp6,
Mapkap1, Litaf, Dld, Acadvl, Atxn2l, Trpc4ap, Usp7, Tmem98, Slc39a1, Erbin, Cox6b1, Eif2s1, Gnas, Atp6ap1, Sptbn1, Slc25a39, Cxcl12, Ranbp2, Cnot6, Txndc5, Akr1a1, Hyou1, Sra1, Eif3c, Mfsd1,
Hadha, Supt6, Ubtf, Washc5, Syngr2, Cggbp1, Dnajb11, Tor1aip2, Scp2, Ehd2, Aldoa, Itgb1, Tnpo2, Prdx4, Ywhah, Fgfr1, Ddx17, Rangap1, Aup1, Kctd20, Srp68, Imp3, Marcks, Pam, Usp47,
Tsc22d1, Gnai2, Pex5, Fis1, Eif3d, Sf3b1, Skp1, Plpp1, Llgl1, Rela, Hnrnpdl, Rab9, Ddost, Plec, Tm9sf2, Npc2, 9530068E07Rik, Nr3c1, Stat6, E2f4, Chtf8, Dhcr24, Mthfd1, Med15, Cpt1a,
Mcm3, Tram1, Gspt1, Cdca4, Topors, Topbp1, Ghr, Hnrnpl, Snrnp200, Sec24c, Eid1, Ggnbp2, Ndufv3, Rnf213, Stmp1, Erp44, Ormdl3, Zyx, Sec31a, Actr2, Ddx3x, Eif4g1, Nudcd3, Zfp36l1, Prkaca,
Myo1c, Hsp90ab1, Maged1, Sbf1, Mprip, Mcl1, Cers2, Snrpb, Hspa4, Sec23a, Zfr, Ahnak, Ganab, Fads2, Plxnb2, Txnrd1, Cops7a, Sp1, Hbp1, Puf60, Atf1, Gpi1, Rtcb, Smc2, Dctn2,
Slbp, Hsd17b4, Ptprs, Cd9, Myh9, Ccnd3, Rtn3, Kank2, Entr1, Taldo1, Cox4i1, Il6st, Ptgs1, S100a1, Serinc1, Mrpl43, Mat2b, Tln1, Rabac1, Brd1, Atxn7l3b, Nfx1, Poldip2, Trim44, Rab18,
Ahcyl1, Ociad1, Ddb1, Oxct1, Spart, Chd4, Pkn2, Cav1, Emc10, Ctsb, Cct5, Smarcc2, Pum2, Rnf7, Gtpbp1, Ap2b1, Adam10, Myadm, Cdc42, Itgav, Gna12, Nap1l4, Capza2, Zfp106, Timp3,
Inppl1, Pcx, Upf1, Spcs3, Srebf1, Nmt1, Gorasp2, Fasn, Ctnna1, Psmc3, Ankfy1, Rbbp7, Ncstn, Tmem176a, Nagk, Uso1, Ppfibp1, Pigt, Irf1, Ipo7, Plin2, Nucleolin, Tex261, Bap1, Hmgcs1,
Rbm17, Prrc2a, Man2a1, Ptpa, Mrps7, Ctsd, Bmp1, Cbx6, Midn, Bclaf1, Nipbl, Gnai3, Rnd3, Pabpc1, Pbx1, Bltp2, Snx2, Sqle, Prpf8, Kif5b, C1s1, Vps35, Ndufa5, Rac1, Arpc2,
Lgals9, Hspa8, Swi5, Bgn, Lamp2, Lpcat3, Sec61b, Tmem123, Tpm2, Armcx2, Cltc, Reep5, Tmem59, Psmg2, Tcf25, Hars1, Pdia6, Scamp3, Nfkbia, Ppp2ca, Cul4b, Chp1, Sfswap, Id3, Adamts1,
Flna, Tnks2, Necap2, Wdtc1, Gpat4, Tsc2, Mlec, Retreg2, Hspd1, Hnrnpab, Ldlr, Serpinb6a, Rab14, Rxra, Canx, Ccna2, Bag6, Pias2, Arl2bp, Bak1, Tns3, Smap1, Arf3, Sqstm1, Actb,
Phc2, Tmem256, Grb10, Pigs, Sh3glb1, Elk3, Mtpn, Top2a, Surf4, Eef2, Rpl6, Eif3b, Eprs1, Ephx1, Ap3b1, Nucb1, Plcg1, Yme1l1, Mlf2, Pdcd6ip, Pkdcc, G3bp2, Micu1, BC005537, Hnrnpa2b1,
Nckap1, Eif4ebp2, Ankrd17, Sdha, Notch2, Psma3, Gaa, Ccng1, Errfi1, Stxbp1, Mid1ip1, Cse1l, Qsox1, Sipa1, Copg1, Srrm2, R3hdm2, Psmc2, Psma7, Nsmf, Acox1, Ubap2, Wsb1, Rtn4, Ctnnb1,
Smad4, Pnrc1, Vegfb, Hmox1, Gdi2, Dnajc7, Calu, Wbp11, Chd3, Gpx1, Eif4g2, Capns1, Aco2, Arl8b, Dynll2, Rpn2, Gbf1, Chmp2a, Ttyh2, Tspyl1, Copb2, Rpl15, Glud1, Mtch2, Itga5,
B4galt1, Myh10, Herpud1, Snap47, Ak2, Adcy6, Crkl, Ppp1ca, Larp1, Psme3, Irak1, Copb1, Khsrp, Sec61a1, Ssr3, Fubp1, Rbfox2, Anapc1, Map3k7, Mbnl1, Fermt2, Grn, Zfp521, Tcp1, Mcfd2,
B230219D22Rik, Hspa9, Mbnl2, Plod1, Actn4, Atp6v1b2, Rragc, Uqcrc2, Nfic, Flnc, Gart, Fndc3b, Dync1h1, Hadh, Usp8, Raf1, Tmem208, Slc35a4, Atp6v1e1, Hspg2, Tor1a, Rars1, Sdcbp, Calm3, Ufd1,
Wbp1l, Idh3g, Stk38, Cox8a, Mgrn1, Trim28, Masp1, Cox5a, Acat1, Cope, Cdc5l, Mpv17, Sdc4, Sod1, Rdx, Cand1, Slc61a1, Psap, Ap3d1, Dcaf7, Txnip, Pdia5, Cdc123, Gabarap, Rpl8,
Col18a1, Tm9sf1, Usp14, Aurkb, Pcbp2, Twsg1, Stt3a, Irf9, Mab21l2, Nrbp1, Tnfrsf1a, Pafah1b1, H2-Q4, Sec22b, Atxn10, Nfe2l1, Rnh1, Wnk1, Col6a2, Arhgap1, Prkd3, Gstp1, Selenot, Txndc12, Adh5,
Tspan4, Brix1, Lman2, Tagln2, Anxa5, Tspan9, Klf3, Fn1, Vim, Ube4b, Psmc6, Cdh2, Hsd17b12, Sdc2, Cdk1, Ergic1, Atp1a1, Prkar1a, Dhx38, Atl3, Ubqln4, Lrp1, Tpp1, Dctn1, Nup62,
Abhd16a, Emc3, Suz12, Lamb2, Tmem167b, Nxf1, Get4, Kdm1a, Col1a1, Retreg3, Pa2g4, Ptbp1, Tnpo3, Zcchc24, Desi1, Jup, Sbds, Baz1b, Smarca4, Sf3a3, Pcyox1, Aplp2, Sec14l1, Plk2, Tuba1a,
Ccnl2, Vcl, Pygb, Rbm39, Nf2, Dync1i2, Atp13a3, Aff4, Snd1, Setd5, Prdx3, Clu, Cbx5, Os9, Brd8, Ndufc1, Nfatc3, Ipo9, Cnot1, Sri, Egln2, Clic4, Fkbp8, Atp5f1a, Atf4,
Rab35, Dync1li2, Rnf181, Lrig1, Arhgdia, Arf5, Caprin1, Cops8, Kpnb1, Gja1, Ech1, Wdr43, Ubqln1, Ppp1r12a, Csnk1e, Ivns1abp, Wdr82, Iars1, Lrrc41, P4hb, Map4k4, Vmp1, Mdh1, Col4a2, Scd1,
Ptpn11, Chaf1a, Cul3, Prpsap1, Scarb1, Son, Hspa5, Gsn, Atp5f1d, Oat, Dnm1l, Pja2, Pdlim5, Anxa6, Rfc1, Pitpna, Hbs1l, Slc38a2, Huwe1, Ddr1, Immt, Ly6e, Mcm7, Arl6ip1, Sdc3,
Smg5, Pum1, Igfbp4, Tspan3, Taf15, Brd4, Prkcsh, M6pr, Rapgef1, Ywhag, Cnpy3, Sucla2, Bzw1, Ndufa3, Alkbh5, Cited2, Calm1, Acads, Asns, Chmp5, Pttg1ip, Ext2, Tprg1l, Usp19, Aldh2,
Abi1, Ube2z, Hdgf

Targets supported by Luciferase Reporter Assay, Western Blot (1):
- Sirt1 (sirtuin 1)

Targets supported by qCLASH (1):
Tmem38b
